# positive regulation of mitotic sister chromatid segregation

Organism: Mus musculus
Source: Gene Ontology annotations
Aspect: biological process
Evidence codes: IEA electronic annotation; ISO sequence orthology; ISS sequence or structural similarity

Any process that starts or increases the frequency, rate or extent of sister chromatid segregation during mitosis.

Genes annotated directly (3):
- Aurkb (aurora kinase B): involved in, ISS; IEA; ISO
- Cdk1 (cyclin dependent kinase 1): involved in, IEA; ISO
- Kat5 (K(lysine) acetyltransferase 5): involved in, ISS; IEA; ISO

Further genes annotated to more specific terms (6):
Mad2l1bp, Numa1, Ska1, Ska3, Prap1, Mad1l1

Identifier: GO:0062033
Parent terms: is a regulation of mitotic sister chromatid segregation; is a positive regulation of chromosome segregation; is a positive regulation of chromosome organization
Regulates: positively regulates mitotic sister chromatid segregation
Child terms with annotated genes: negative regulation of mitotic spindle assembly checkpoint signaling (5); positive regulation of mitotic spindle elongation (1)
